Organism: Homo sapiens
Source: miEAA, miRTarBase mature

microRNAs (2):
hsa-miR-16-5p, hsa-miR-615-3p

microRNA set: LAMTOR2
